Disease: Loeys-Dietz syndrome 3
Species: Xenopus laevis
Database: Alliance of Genome Resources disease annotations
Description: A Loeys-Dietz syndrome that has material basis in heterozygous mutation in the SMAD3 gene on chromosome 15q.
Identifier: DOID:0070237
Synonyms: ANEURYSM-OSTEOARTHRITIS SYNDROME; aneurysms-osteoarthritis syndrome; LDS1C; LDS3; LOEYS-DIETZ SYNDROME, TYPE 1C; Loeys-Dietz syndrome with osteoarthritis
Parent terms: is a Loeys-Dietz syndrome
Evidence codes: IEA electronic annotation

Associated genes (2):
- smad3.L (SMAD family member 3 L homeolog): implicated via orthology, IEA based on SMAD3 (Hsa)
- smad3.S (SMAD family member 3 S homeolog): implicated via orthology, IEA based on SMAD3 (Hsa)
